Organism: Drosophila melanogaster
Source: FlyEnrichr library GO Biological Process 2018
Set type: genes annotated to a Gene Ontology biological process

Genes (42):
- Atf-2 (Activating transcription factor-2)
- CG5446 (uncharacterized protein)
- Gp93 (Glycoprotein 93)
- Hpr1 (Hpr1)
- Hsc70-1 (Heat shock protein 70 cognate 1)
- Hsc70-2 (Heat shock protein 70 cognate 2)
- Hsc70-3 (Heat shock protein 70 cognate 3)
- Hsc70-4 (Heat shock protein 70 cognate 4)
- Hsc70-5 (Heat shock protein 70 cognate 5)
- Hsf (Heat shock factor)
- Hsp60A (Heat shock protein 60A)
- Hsp68 (Heat shock protein 68)
- Hsp70Aa (Heat shock protein 70 Aa)
- Hsp70Ab (Heat shock protein 70 Ab)
- Hsp70Ba (Heat shock protein 70 Ba)
- Hsp70Bb (Heat shock protein 70 Bb)
- Hsp70Bbb (Heat shock protein 70 Bbb)
- Hsp70Bc (Heat shock protein 70 Bc)
- Hsp83 (Heat shock protein 83)
- Mekk1 (Mekk1)
- Nup50 (Nucleoporin 50kD)
- Nup98-96 (Nucleoporin 98-96kD)
- Parp1 (Poly-(ADP-ribose) polymerase 1)
- Polr2C (RNA polymerase II subunit C)
- Polr2D (RNA polymerase II subunit D)
- Sec13 (Secretory 13)
- tho2 (tho2)
- thoc5 (thoc5)
- thoc6 (thoc6)
- thoc7 (thoc7)
- tipE (temperature-induced paralytic E)
- TotA (Turandot A)
- TotB (Turandot B)
- TotC (Turandot C)
- TotE (Turandot E)
- TotF (Turandot F)
- TotM (Turandot M)
- TotX (Turandot X)
- TotZ (Turandot Z)
- Trap1 (Trap1)
- TrpA1 (Transient receptor potential cation channel A1)
- unc-45 (uncoordinated 45)

Set: cellular response to heat (GO:0034605)
